Gene class: Elevated expression in NK-cell (blood cell)
Species: Homo sapiens
Database: Human Protein Atlas

Genes (327):
- HOXA10 (homeobox A10): (group enriched, 10.7 nTPM)
- TRIO: (immune cell enhanced, 1.4 nTPM)
- BIVM: (immune cell enhanced, 7.7 nTPM)
- TRAJ61 (T cell receptor alpha joining 61 (non-functional)): (group enriched, 4.3 nTPM)
- MLC1: (immune cell enhanced, 20.2 nTPM)
- SMIM10 (small integral membrane protein 10): (immune cell enhanced, 3.4 nTPM)
- MB: (immune cell enriched, 1.3 nTPM)
- PRKCH (protein kinase C eta): (group enriched, 113.1 nTPM)
- CCDC200: (immune cell enhanced, 7.2 nTPM)
- RAB27B: (immune cell enhanced, 2.6 nTPM)
- EOMES: (group enriched, 33.0 nTPM)
- SPRY2: (immune cell enhanced, 4.1 nTPM)
- ZFP69: (immune cell enhanced, 1.9 nTPM)
- ZMAT4: (immune cell enriched, 8.6 nTPM)
- WNT11: (immune cell enriched, 2.9 nTPM)
- KIR2DL4: (immune cell enriched, 8.0 nTPM)
- CTHRC1: (immune cell enhanced, 2.3 nTPM)
- TXK (TXK tyrosine kinase): (immune cell enhanced, 118.7 nTPM)
- NCAM1: (immune cell enriched, 53.9 nTPM)
- TBX21: (immune cell enhanced, 14.3 nTPM)
- TNFSF11: (immune cell enriched, 9.9 nTPM)
- CCNJL: (group enriched, 4.0 nTPM)
- KLRD1: (group enriched, 737.5 nTPM)
- AXL: (immune cell enhanced, 11.3 nTPM)
- TMEM44 (transmembrane protein 44): (group enriched, 8.3 nTPM)
- PDZK1: (immune cell enriched, 4.2 nTPM)
- EPHA4: (group enriched, 3.5 nTPM)
- AGK: (immune cell enhanced, 97.6 nTPM)
- MYPN: (group enriched, 1.4 nTPM)
- AREG: (group enriched, 3.8 nTPM)
- TLE6 (TLE family member 6, subcortical maternal complex member): (immune cell enhanced, 1.0 nTPM)
- ORAI2: (group enriched, 8.3 nTPM)
- CTSW: (group enriched, 2280.8 nTPM)
- SLC17A9: (immune cell enhanced, 4.9 nTPM)
- SLC9B2: (immune cell enhanced, 11.9 nTPM)
- RUNX2: (immune cell enhanced, 22.2 nTPM)
- SPEF2: (group enriched, 3.0 nTPM)
- BGLAP: (group enriched, 1.8 nTPM)
- TCF7: (group enriched, 43.1 nTPM)
- TTC24: (group enriched, 3.7 nTPM)
- LCK: (group enriched, 627.6 nTPM)
- MOK: (immune cell enhanced, 8.1 nTPM)
- SLC44A1 (solute carrier family 44 member 1): (immune cell enhanced, 8.5 nTPM)
- DNAI2: (immune cell enriched, 3.8 nTPM)
- ZNF549 (zinc finger protein 549): (immune cell enhanced, 11.3 nTPM)
- DACH1: (group enriched, 5.7 nTPM)
- L3MBTL4: (immune cell enhanced, 3.6 nTPM)
- NCR2: (group enriched, 1.7 nTPM)
- SH2D1B: (group enriched, 377.4 nTPM)
- GZMK: (immune cell enhanced, 506.4 nTPM)
- SYCE2: (immune cell enhanced, 2.7 nTPM)
- SPINK2: (immune cell enriched, 143.9 nTPM)
- ABCB1: (immune cell enhanced, 17.9 nTPM)
- PITPNM2: (immune cell enhanced, 1.9 nTPM)
- APOBEC3H: (group enriched, 19.8 nTPM)
- ENSG00000265303: (immune cell enhanced, 1.7 nTPM)
- HOPX: (immune cell enhanced, 783.5 nTPM)
- RALGDS: (group enriched, 9.1 nTPM)
- ACKR2: (group enriched, 1.0 nTPM)
- TUBA8 (tubulin alpha 8): (group enriched, 10.4 nTPM)
- CNR2: (group enriched, 19.4 nTPM)
- PTGDR: (group enriched, 90.5 nTPM)
- GLB1L2: (immune cell enhanced, 3.1 nTPM)
- SLFN13: (immune cell enhanced, 5.3 nTPM)
- CD247 (CD247 molecule): (group enriched, 213.0 nTPM)
- CCL25: (immune cell enriched, 3.5 nTPM)
- RAB38: (immune cell enriched, 18.0 nTPM)
- CSF2 (colony stimulating factor 2): (immune cell enriched, 6.3 nTPM)
- KANK3 (KN motif and ankyrin repeat domains 3): (immune cell enhanced, 1.2 nTPM)
- SERPINE2: (group enriched, 23.3 nTPM)
- NKG7: (group enriched, 4809.3 nTPM)
- FXYD2: (group enriched, 9.6 nTPM)
- DOK7: (group enriched, 1.9 nTPM)
- EPM2A: (immune cell enhanced, 2.0 nTPM)
- SLIT3: (immune cell enriched, 1.2 nTPM)
- PLS3: (group enriched, 3.8 nTPM)
- FBXO32: (group enriched, 3.2 nTPM)
- NR1I2: (immune cell enriched, 2.9 nTPM)
- TRDJ4: (group enriched, 282.3 nTPM)
- TRDJ1: (group enriched, 5170.0 nTPM)
- HOXA7: (immune cell enriched, 4.7 nTPM)
- TNFRSF11A (TNF receptor superfamily member 11a): (immune cell enriched, 2.3 nTPM)
- ITK: (group enriched, 28.7 nTPM)
- CD2 (CD2 molecule): (group enriched, 1110.8 nTPM)
- CEP78 (centrosomal protein 78): (immune cell enhanced, 39.2 nTPM)
- ANXA2R: (group enriched, 24.9 nTPM)
- DNA2 (DNA replication helicase/nuclease 2): (immune cell enriched, 1.9 nTPM)
- LINGO2: (immune cell enriched, 1.3 nTPM)
- ZBTB16: (group enriched, 10.0 nTPM)
- KLRC3: (immune cell enriched, 63.5 nTPM)
- CDCP1: (immune cell enhanced, 4.2 nTPM)
- PLCG1: (group enriched, 3.4 nTPM)
- ZNF726: (group enriched, 3.3 nTPM)
- HECTD2: (immune cell enriched, 2.9 nTPM)
- AC011043.1: (immune cell enhanced, 7.7 nTPM)
- TRO: (immune cell enhanced, 2.1 nTPM)
- MRAP (melanocortin 2 receptor accessory protein): (immune cell enhanced, 1.9 nTPM)
- TRGJP1: (immune cell enriched, 1154.6 nTPM)
- PRF1: (group enriched, 657.0 nTPM)
- AK8: (group enriched, 3.1 nTPM)
- PLK2: (immune cell enriched, 9.1 nTPM)
- GATA3 (GATA binding protein 3): (group enriched, 39.6 nTPM)
- ZAP70: (group enriched, 112.8 nTPM)
- LGALS9B: (immune cell enriched, 13.3 nTPM)
- ZMYND10: (immune cell enhanced, 1.2 nTPM)
- HAVCR2: (group enriched, 76.0 nTPM)
- ATP2A1: (immune cell enhanced, 1.6 nTPM)
- SERPINE1: (immune cell enriched, 9.5 nTPM)
- NFILZ: (immune cell enriched, 14.5 nTPM)
- DMKN: (immune cell enhanced, 11.7 nTPM)
- ENSG00000267618: (immune cell enriched, 1.2 nTPM)
- MAP3K21 (mitogen-activated protein kinase kinase kinase 21): (immune cell enriched, 1.6 nTPM)
- NMUR1: (group enriched, 10.9 nTPM)
- TEX52: (immune cell enriched, 1.1 nTPM)
- ERMP1: (immune cell enhanced, 1.1 nTPM)
- LDB2 (LIM domain binding 2): (immune cell enriched, 2.0 nTPM)
- FXYD7: (immune cell enhanced, 52.3 nTPM)
- TRBJ2-2P: (group enriched, 993.0 nTPM)
- NPIPB12 (nuclear pore complex interacting protein family member B12): (immune cell enhanced, 1.1 nTPM)
- CYTL1: (immune cell enriched, 27.1 nTPM)
- RLN2: (group enriched, 3.5 nTPM)
- GCLC: (immune cell enhanced, 4.2 nTPM)
- IFNL1: (group enriched, 4.6 nTPM)
- PVRIG: (group enriched, 335.0 nTPM)
- NCR1: (immune cell enriched, 1.1 nTPM)
- AMT (aminomethyltransferase): (immune cell enhanced, 7.9 nTPM)
- ITM2A: (group enriched, 130.9 nTPM)
- CD3E: (group enriched, 203.3 nTPM)
- ZNF324B: (immune cell enriched, 4.1 nTPM)
- GFOD1: (group enriched, 13.1 nTPM)
- ZNF365: (group enriched, 6.4 nTPM)
- SYK (spleen associated tyrosine kinase): (group enriched, 30.2 nTPM)
- ENSG00000203546: (immune cell enhanced, 1.3 nTPM)
- GOLGA8O: (group enriched, 2.3 nTPM)
- ENG: (group enriched, 7.6 nTPM)
- ZNF667 (zinc finger protein 667): (immune cell enhanced, 2.7 nTPM)
- KIT: (group enriched, 11.1 nTPM)
- HDGFL3: (immune cell enhanced, 1.8 nTPM)
- IFITM1 (interferon induced transmembrane protein 1): (group enriched, 4694.8 nTPM)
- LDOC1: (immune cell enhanced, 6.4 nTPM)
- KATNIP: (group enriched, 5.0 nTPM)
- NREP: (group enriched, 6.9 nTPM)
- POLE2: (immune cell enhanced, 1.1 nTPM)
- PCSK6: (immune cell enhanced, 3.3 nTPM)
- CD7: (immune cell enhanced, 232.4 nTPM)
- KRABD1: (immune cell enriched, 4.0 nTPM)
- PPP1R9A: (group enriched, 10.3 nTPM)
- CAPN12: (group enriched, 25.6 nTPM)
- RGS9: (group enriched, 4.0 nTPM)
- SLFN5: (group enriched, 42.4 nTPM)
- FZD6 (frizzled class receptor 6): (immune cell enriched, 4.0 nTPM)
- CDHR1: (immune cell enriched, 7.5 nTPM)
- SPIN4: (immune cell enhanced, 2.6 nTPM)
- STAP2: (immune cell enhanced, 8.0 nTPM)
- B3GNT7: (immune cell enhanced, 32.2 nTPM)
- TRBJ2-3: (group enriched, 937.1 nTPM)
- IL2RB: (group enriched, 184.0 nTPM)
- IGLV3-12: (group enriched, 5.7 nTPM)
- C1orf21: (group enriched, 2.6 nTPM)
- CEP70: (group enriched, 2.2 nTPM)
- CPXM1: (immune cell enhanced, 1.3 nTPM)
- STAC: (group enriched, 1.3 nTPM)
- NMT2: (group enriched, 20.9 nTPM)
- MAFF: (group enriched, 21.1 nTPM)
- MATK (megakaryocyte-associated tyrosine kinase): (immune cell enhanced, 77.1 nTPM)
- CCDC71: (immune cell enhanced, 4.8 nTPM)
- STEAP3 (STEAP3 metalloreductase): (group enriched, 1.3 nTPM)
- SPTLC3: (immune cell enhanced, 1.5 nTPM)
- KIR2DL3: (immune cell enhanced, 1.4 nTPM)
- CLSTN3: (immune cell enhanced, 6.9 nTPM)
- TNFRSF9: (group enriched, 5.1 nTPM)
- COX6A2: (immune cell enriched, 15.0 nTPM)
- C8orf88: (immune cell enhanced, 3.8 nTPM)
- ORC1: (immune cell enhanced, 3.4 nTPM)
- IFT54: (immune cell enhanced, 2.0 nTPM)
- TMEM200A: (immune cell enriched, 4.0 nTPM)
- PRTFDC1: (immune cell enriched, 4.5 nTPM)
- PYHIN1 (pyrin and HIN domain family member 1): (group enriched, 36.8 nTPM)
- GNAI1: (immune cell enriched, 12.8 nTPM)
- CAPG: (group enriched, 606.9 nTPM)
- TRIM54: (immune cell enriched, 3.6 nTPM)
- CABLES1: (immune cell enriched, 1.2 nTPM)
- B4GALT6: (immune cell enriched, 1.4 nTPM)
- PAQR6: (immune cell enriched, 5.7 nTPM)
- CD96: (group enriched, 79.7 nTPM)
- CDC20: (group enriched, 9.6 nTPM)
- LGALS9C: (group enriched, 5.5 nTPM)
- JAKMIP2: (group enriched, 7.0 nTPM)
- KLRK1: (group enriched, 335.6 nTPM)
- RAMP1: (immune cell enriched, 70.4 nTPM)
- P3H4: (group enriched, 8.5 nTPM)
- DHRS3: (group enriched, 41.2 nTPM)
- GAB1: (immune cell enhanced, 4.7 nTPM)
- CD160: (group enriched, 86.1 nTPM)
- XCL2: (immune cell enriched, 424.2 nTPM)
- BAALC: (immune cell enriched, 3.7 nTPM)
- SCML4: (group enriched, 53.5 nTPM)
- CDK20: (immune cell enhanced, 3.6 nTPM)
- PRKCQ: (group enriched, 13.3 nTPM)
- LAT: (group enriched, 114.7 nTPM)
- SPRED2: (group enriched, 1.9 nTPM)
- GZMA: (group enriched, 720.7 nTPM)
- BEX5: (group enriched, 10.1 nTPM)
- ESM1: (immune cell enhanced, 1.4 nTPM)
- SLC35D4: (immune cell enhanced, 6.0 nTPM)
- ZNF600: (immune cell enhanced, 52.5 nTPM)
- CNNM2: (immune cell enriched, 1.5 nTPM)
- NCALD: (immune cell enhanced, 87.3 nTPM)
- IL12RB2: (group enriched, 15.9 nTPM)
- PRDM16: (immune cell enriched, 2.4 nTPM)
- GUCY1A1: (immune cell enhanced, 8.3 nTPM)
- GRAMD2B: (group enriched, 1.1 nTPM)
- CEP72: (immune cell enhanced, 4.5 nTPM)
- DOCK9: (group enriched, 6.1 nTPM)
- KLRC4: (group enriched, 4.8 nTPM)
- UVSSA: (immune cell enhanced, 3.3 nTPM)
- HOXA1 (homeobox A1): (group enriched, 4.8 nTPM)
- DLL1: (immune cell enriched, 3.3 nTPM)
- ZNF843: (immune cell enhanced, 1.7 nTPM)
- PDGFD: (group enriched, 17.1 nTPM)
- DNAI4: (immune cell enriched, 3.8 nTPM)
- PDE6G (phosphodiesterase 6G): (group enriched, 220.8 nTPM)
- SH2D1A: (group enriched, 128.5 nTPM)
- NEIL1: (group enriched, 16.3 nTPM)
- ENTREP3: (immune cell enhanced, 2.1 nTPM)
- KLRF1: (immune cell enriched, 665.9 nTPM)
- PAWR: (group enriched, 1.4 nTPM)
- FSD1 (fibronectin type III and SPRY domain containing 1): (group enriched, 5.4 nTPM)
- PPP2R2B: (group enriched, 2.9 nTPM)
- HIP1: (group enriched, 3.0 nTPM)
- ADA (adenosine deaminase): (group enriched, 90.4 nTPM)
- CDK1: (immune cell enhanced, 3.3 nTPM)
- SOX13 (SRY-box transcription factor 13): (immune cell enhanced, 1.6 nTPM)
- MPIG6B: (immune cell enhanced, 1.6 nTPM)
- PLA2G6: (immune cell enhanced, 3.8 nTPM)
- BIN1: (group enriched, 179.5 nTPM)
- SMIM24: (immune cell enhanced, 5.9 nTPM)
- SALL4: (immune cell enriched, 2.5 nTPM)
- KLRF2: (group enriched, 3.1 nTPM)
- ELOVL6: (group enriched, 3.3 nTPM)
- ROM1: (immune cell enhanced, 2.7 nTPM)
- PTPN4 (protein tyrosine phosphatase non-receptor type 4): (group enriched, 24.5 nTPM)
- ARK2C: (immune cell enhanced, 1.1 nTPM)
- C12orf71: (immune cell enriched, 1.0 nTPM)
- DPEP3: (group enriched, 1.8 nTPM)
- IPO11 (importin 11): (immune cell enhanced, 22.8 nTPM)
- IL18RAP: (immune cell enhanced, 120.7 nTPM)
- LPIN3: (immune cell enhanced, 2.3 nTPM)
- IL7R: (group enriched, 113.4 nTPM)
- GOLGA6L4: (group enriched, 2.3 nTPM)
- PEAK1: (immune cell enhanced, 1.9 nTPM)
- KIF20A: (group enriched, 6.7 nTPM)
- ZC2HC1C: (immune cell enhanced, 1.3 nTPM)
- B3GALNT1: (group enriched, 22.1 nTPM)
- VANGL1: (immune cell enhanced, 6.2 nTPM)
- UBXN10: (immune cell enhanced, 4.1 nTPM)
- MMRN1: (group enriched, 6.3 nTPM)
- ENSG00000255641: (immune cell enriched, 135.0 nTPM)
- ENPP1: (immune cell enhanced, 1.5 nTPM)
- SPTSSB: (immune cell enriched, 329.8 nTPM)
- SLC25A42: (group enriched, 1.8 nTPM)
- KLHL23: (immune cell enhanced, 3.4 nTPM)
- EXOC1L: (immune cell enriched, 1.9 nTPM)
- ADAMTS1: (group enriched, 6.6 nTPM)
- TSPAN2: (group enriched, 86.6 nTPM)
- INCENP: (group enriched, 1.1 nTPM)
- CKMT2: (immune cell enriched, 1.1 nTPM)
- UST: (immune cell enhanced, 2.5 nTPM)
- ARMC9: (immune cell enhanced, 1.4 nTPM)
- CHMP4C: (immune cell enriched, 1.9 nTPM)
- TRDJ2: (group enriched, 3000.7 nTPM)
- SLC25A10: (immune cell enhanced, 1.0 nTPM)
- XCL1: (immune cell enriched, 88.6 nTPM)
- ATP8B4: (immune cell enhanced, 11.0 nTPM)
- ABHD15: (group enriched, 10.8 nTPM)
- FCRL6: (group enriched, 51.5 nTPM)
- ARHGAP26: (group enriched, 9.9 nTPM)
- PRRT2: (immune cell enriched, 3.3 nTPM)
- DENND2D: (group enriched, 279.1 nTPM)
- MDC1 (mediator of DNA damage checkpoint 1): (immune cell enriched, 3.2 nTPM)
- GNLY: (immune cell enhanced, 17662.2 nTPM)
- SLA2: (group enriched, 39.2 nTPM)
- EVA1C (eva-1 homolog C): (group enriched, 3.2 nTPM)
- FHL1: (immune cell enhanced, 36.3 nTPM)
- DUSP10: (immune cell enhanced, 19.8 nTPM)
- RIN3: (group enriched, 21.5 nTPM)
- CRACR2B (calcium release activated channel regulator 2B): (group enriched, 1.7 nTPM)
- ZNF229: (immune cell enhanced, 1.5 nTPM)
- KLRC2 (killer cell lectin like receptor C2): (group enriched, 84.6 nTPM)
- TSPAN4: (group enriched, 95.8 nTPM)
- SAMD11: (immune cell enriched, 1.3 nTPM)
- S100A13: (immune cell enhanced, 33.3 nTPM)
- IL18R1: (immune cell enhanced, 45.8 nTPM)
- HOXA9: (group enriched, 11.6 nTPM)
- TGFBR3: (group enriched, 16.7 nTPM)
- CLASP1: (immune cell enhanced, 6.0 nTPM)
- CD38: (immune cell enhanced, 18.3 nTPM)
- MEIS1: (immune cell enhanced, 1.6 nTPM)
- STYK1: (immune cell enriched, 12.5 nTPM)
- CXXC5: (group enriched, 72.1 nTPM)
- KLRC1: (group enriched, 368.5 nTPM)
- GPR82: (group enriched, 10.8 nTPM)
- MYO6: (group enriched, 2.9 nTPM)
- TRDC: (group enriched, 2250.7 nTPM)
- RTKN: (group enriched, 2.3 nTPM)
- ERCC6L: (immune cell enriched, 1.7 nTPM)
- TRAJ49: (group enriched, 104.5 nTPM)
- POGLUT2: (immune cell enhanced, 3.4 nTPM)
- PIMREG (PICALM interacting mitotic regulator): (immune cell enhanced, 1.0 nTPM)
- OSBPL5: (group enriched, 11.0 nTPM)
- H3C11: (immune cell enhanced, 8.3 nTPM)
- GPRASP3: (immune cell enhanced, 1.7 nTPM)
- TMEM213: (immune cell enhanced, 1.9 nTPM)
- CD226: (group enriched, 29.7 nTPM)
- CDCA5: (group enriched, 2.8 nTPM)
- TIE1: (group enriched, 2.5 nTPM)
- EFHC2: (group enriched, 5.8 nTPM)
- CMC1: (immune cell enhanced, 162.6 nTPM)
- ACOT7: (group enriched, 40.3 nTPM)
- TRBJ1-5: (group enriched, 364.9 nTPM)
- ANKDD1A (ankyrin repeat and death domain containing 1A): (immune cell enhanced, 3.1 nTPM)
- CHST2: (group enriched, 4.9 nTPM)
- APOC2: (immune cell enriched, 3.2 nTPM)
- KIF21A: (group enriched, 3.0 nTPM)
- IGFBP4: (group enriched, 37.1 nTPM)
- TNFRSF18: (group enriched, 184.9 nTPM)
- CRTAM: (immune cell enhanced, 54.1 nTPM)
